GO term: euchromatin
Species: Drosophila melanogaster
Database: Gene Ontology annotations
Description: A dispersed and relatively uncompacted form of chromatin that is in a transcription-competent conformation.
Identifier: GO:0000791
Synonyms: transcriptionally active chromatin
Parent terms: is a chromatin
Aspect: cellular component
Evidence codes: IDA direct assay; IEA electronic annotation; IMP mutant phenotype; ISS sequence or structural similarity

Genes annotated directly (64):
- Ada2a (transcriptional Adaptor 2a): located in, IDA PMID:12697829
- Ada3 (transcriptional Adaptor 3): colocalizes with, IDA PMID:17967867
- akirin (akirin): located in, IDA PMID:25180232
- atms (antimeros): located in, IDA PMID:16354696
- B52 (B52): located in, IDA PMID:1885003
- Bap60 (Brahma associated protein 60kD): located in, IDA PMID:25180232
- caz (cabeza): colocalizes with, IDA PMID:7623847
- CG1894 (uncharacterized protein): located in, IDA PMID:26894919
- CG8677 (uncharacterized protein): colocalizes with, IDA PMID:18454204
- CG9899 (uncharacterized protein): located in, ISS
- Chd3 (Chd3): located in, IDA PMID:18250149; IEA
- Chro (Chromator): located in, IDA PMID:15292401; IDA PMID:15821938
- comr (cookie monster): located in, IDA PMID:12490562
- Csl4 (Csl4): located in, IDA PMID:12490954
- Ctr9 (Ctr9): located in, ISS
- e(y)3 (enhancer of yellow 3): located in, IDA PMID:15616585
- EloA (Elongin A): colocalizes with, IDA PMID:15509793
- G9a (G9a): is active in, IDA PMID:16963494
- gfzf (GST-containing FLYWCH zinc-finger protein): colocalizes with, IDA PMID:29158293
- His2Av (Histone H2A variant): located in, IMP PMID:32432549
- HP1b (Heterochromatin Protein 1b): located in, IDA PMID:20857302
- HP1c (Heterochromatin Protein 1c): located in, IDA PMID:18981478
- Ice1 (Interacts with the C terminus of ELL 1): located in, IMP PMID:23932780
- Jarid2 (Jumonji, AT rich interactive domain 2): located in, IDA PMID:17970746
- Jasper (JIL-1 anchoring and stabilizing protein): is active in, IDA PMID:40089621
- jumu (jumeau): located in, IDA PMID:20213139
- kis (kismet): located in, IEA
- La (La autoantigen-like): located in, IDA PMID:27514026
- lilli (lilliputian): located in, IDA PMID:22195968; IDA PMID:23932780
- lin-52 (lin-52): located in, IDA PMID:22688510
- M1BP (Motif 1 Binding Protein): colocalizes with, IDA PMID:29158293
- maca (maca): colocalizes with, IDA PMID:34181646
- MBD-R2 (MBD-R2): located in, IDA PMID:20620953
- Mgtor (Megator): located in, IDA PMID:20174442
- Mi-2 (Mi-2): located in, IDA PMID:18250149; IEA
- Moe (Moesin): located in, IDA PMID:28554770
- mu2 (mutator 2): located in, IDA PMID:25934801
- Myb (Myb oncogene-like): located in, IDA PMID:17450131; IDA PMID:18424081
- Nipped-B (Nipped-B): located in, IDA PMID:17965872
- Nup153 (Nucleoporin 153kD): located in, IDA PMID:20174442
- p53 (p53): colocalizes with, IDA PMID:19153663
- Parp1 (Poly-(ADP-ribose) polymerase 1): located in, IDA PMID:12543974
- piwi (P-element induced wimpy testis): located in, IDA PMID:17875665
- prod (proliferation disrupter): located in, IDA PMID:9009204
- pzg (putzig): located in, IDA PMID:15292401; IDA PMID:15821938; IDA PMID:26894919
- Rbp1 (RNA-binding protein 1): located in, IDA PMID:1340470
- Rel (Relish): located in, IDA PMID:25180232
- row (relative of woc): colocalizes with, IDA PMID:18981478
- Rtf1 (Rtf1): located in, IDA PMID:16354696
- SA1 (Stromalin 1): located in, IDA PMID:17965872
- Set1 (SET domain containing 1): located in, IDA PMID:21875999
- Ski6 (Ski6): located in, IDA PMID:12490954
- SMC1 (Structural maintenance of chromosomes 1): located in, IDA PMID:17965872
- snoRNA:185 (ncRNA): is active in, IDA PMID:40737091
- snoRNA:U3:9B (ncRNA): is active in, IDA PMID:40737091
- Spt6 (Spt6): located in, IDA PMID:12490954
- su(sable) (suppressor of sable): colocalizes with, IDA PMID:19687295
- Su(Tpl) (Suppressor of Triplolethal): located in, IMP PMID:23932780
- Su(var)205 (Suppressor of variegation 205): located in, IDA PMID:12723693; IDA PMID:12756231; IDA PMID:19487560
- Top1 (Topoisomerase 1): located in, IDA PMID:2819725; IDA PMID:6095263; IDA PMID:9632819
- Trl (Trithorax-like): located in, IDA PMID:9241251
- upSET (upSET): located in, IDA PMID:23177352
- Utx (Utx histone demethylase): colocalizes with, IDA PMID:18039863
- woc (without children): colocalizes with, IDA PMID:18981478 | located in, IDA PMID:16364909
